# RO0317843-000

Organism: Homo sapiens
Source: Probes & Drugs

Targets (12):
- PRKCZ (protein kinase C zeta): biochemical pActivity 7.12
- PRKCE (protein kinase C epsilon): biochemical pActivity 7.12
- PRKCD (protein kinase C delta): inhibitor; biochemical pActivity 6.4
- PRKCQ (protein kinase C theta): biochemical pActivity 7.12
- PRKCH (protein kinase C eta): biochemical pActivity 7.12
- PRKCB (protein kinase C beta): inhibitor; biochemical pActivity 6.18
- PRKCG (protein kinase C gamma): biochemical pActivity 7.12
- GSK3B (glycogen synthase kinase 3 beta): inhibitor; biochemical pActivity 6.34
- GSK3A (glycogen synthase kinase 3 alpha): inhibitor; biochemical pActivity 6.3
- PRKACA (protein kinase cAMP-activated catalytic subunit alpha): biochemical pActivity 4.98
- PRKCA (protein kinase C alpha): biochemical pActivity 7.12
- RPS6KA6 (ribosomal protein S6 kinase A6): inhibitor; biochemical pActivity 6.39
